GO term: UDP catabolic process
Species: Rattus norvegicus
Database: Gene Ontology annotations
Description: The chemical reactions and pathways resulting in the breakdown of UDP, uridine (5'-)diphosphate.
Identifier: GO:0006256
Synonyms: UDP breakdown; UDP catabolism; UDP degradation
Parent terms: is a pyrimidine ribonucleoside diphosphate catabolic process; is a pyrimidine ribonucleotide catabolic process; is a UDP metabolic process
Aspect: biological process
Evidence codes: IBA biological aspect of ancestor; ISO sequence orthology; ISS sequence or structural similarity

Genes annotated directly (3):
- Entpd5 (ectonucleoside triphosphate diphosphohydrolase 5): involved in, ISS; IBA; ISO
- Entpd6 (ectonucleoside triphosphate diphosphohydrolase 6): involved in, IBA
- Entpd4 (ectonucleoside triphosphate diphosphohydrolase 4): involved in, ISO
